Organism: Homo sapiens
Source: miEAA, NPInter mature

microRNAs (2):
- hsa-miR-135b-5p
- hsa-miR-136-3p

microRNA set: RP11-324I22.2
